translation initiation factor activity (GO:0003743)
Caenorhabditis elegans, WormEnrichr library GO Molecular Function AutoRIF Predicted zscore

Set type: genes predicted for the term from their co-expression with genes already linked to it

Genes (199):
adpr-1, alkb-8, ama-1, ani-1, apc-17, arid-1, athp-1, atl-1, atm-1, attf-3, B0511.12, bath-34, bltp-2, btf-1, C09D4.4, C10G11.6, C18H2.2, cand-1, cip-2A, clk-2, cmtr-1, cogc-1, cyh-1, D1044.6, dcaf-1,
denn-4, depd-5, dgk-4, dhc-1, dhhc-8, dna-2, dock-11, dog-1, duo-1, ecps-1, eel-1, egl-45, emb-4, F26F2.7, F41H10.3, F45F2.10, F54B3.1, F55F10.1, fhip-1, fnip-2, gcn-1, gex-3, gld-4, gsox-1, H05L14.2,
hcp-1, hecd-1, hex-3, him-1, hrde-1, hrpu-1, hum-2, imb-3, inpp-4B, ints-1, ints-3, K05C4.4, K06B9.4, klp-19, larp-1, let-711, let-716, let-765, lin-13, lin-36, lpd-3, luc-7L3, M03C11.3, M116.5, magu-1,
marc-6, mask-1, mdt-17, mel-28, met-2, mip-2, mlst-8, mrck-1, mrp-7, msh-6, mtm-10, mut-7, nefr-1, nhl-2, nmy-2, noa-1, npp-10, npp-12, npp-14, npp-21, npp-3, npp-6, npp-7, npp-9, pad-1,
par-3, par-4, phka-1, phkb-1, phkg-1, picd-1, pifk-1A, plx-1, pole-1, polq-1, ppm-1.D, pqn-87, prp-8, psme-4, ptc-1, R119.1, rbc-2, rga-3, rga-4, rict-1, rig-4, rike-1, rme-8, rmh-1, rod-1,
rpoa-1, rrf-3, sas-1, scc-2, scc-3, scpr-1, sep-1, sinh-1, slmp-1, smc-3, smc-4, smc-6, smgl-1, smgl-2, snf-6, snrp-200, sqv-6, ssl-1, T23H2.3, T24B8.7, taf-2, taf-6.2, tat-3, tbc-9, tftc-1,
tim-1, toe-1, top-3B, tra-2, trm-2A, trr-1, ttc-7, uba-2, ubr-1, ubr-4, ubr-5, usp-3, usp-4, vbh-1, vps-11, vps-13A, vps-13D, vps-18, vps-8, W06E11.1, wrn-1, wve-1, xpc-1, xpd-1, Y35H6.3,
Y37H2A.7, Y39A1A.22, Y41D4B.4, Y48C3A.20, Y48G1BL.5, Y48G1C.8, Y50D4C.5, Y50D7A.8, Y53F4B.9, Y54E10A.11, Y54E2A.4, Y54G11A.1, Y56A3A.16, Y57A10A.31, Y59A8B.21, Y60A3A.11, Y71G12B.13, Y92H12A.5, zfr-1, ZK688.5, znf-236, znfx-1, ztf-20, zyg-9
